Set: Rheumatoid Nodule
Species: Homo sapiens
Database: Enrichr library DisGeNET
Set type: genes associated with a disease
Resource: https://www.disgenet.org

Genes (20):
RBM45 IL1B PDCD1LG2 TLR9 SELE MBL2 CD274 TNF IL4R IL15 IL17A HLA-DRB1 IL2 MTR VCAM1 IL1RN IL1A IL10 IFNG IL18
